Set: PMC10313934-mmc6.xlsx-ODONNELL TFRC TARGETS DN-Symbol
Species: Homo sapiens
Database: Enrichr library Rummagene signatures
Study: PMC10313934
Set type: gene sets mined from supplementary tables of open-access papers
Resource: https://rummagene.com/

Labelled down (45):
- ACVR2B (activin A receptor type 2B)
- ANKRD50 (ankyrin repeat domain 50)
- ANLN (anillin, actin binding protein)
- ARHGAP11A (Rho GTPase activating protein 11A)
- ASPM (assembly factor for spindle microtubules)
- BPTF (bromodomain PHD finger transcription factor)
- BUB1 (BUB1 mitotic checkpoint serine/threonine kinase)
- CALHM6 (calcium homeostasis modulator family member 6)
- CASP14 (caspase 14)
- CCNA2 (cyclin A2)
- CDK1 (cyclin dependent kinase 1)
- CENPF (centromere protein F)
- CEP55 (centrosomal protein 55)
- CFL2 (cofilin 2)
- CKAP2L (cytoskeleton associated protein 2L)
- DBF4 (DBF4-CDC7 kinase regulatory subunit)
- DCP2 (decapping mRNA 2)
- DEPDC1 (DEP domain containing 1)
- DLGAP5 (DLG associated protein 5)
- DSCAM (DS cell adhesion molecule)
- ECT2 (epithelial cell transforming 2)
- ERCC6L (ERCC excision repair 6 like DNA helicase)
- FANCD2 (FA complementation group D2)
- FBXL20 (F-box and leucine rich repeat protein 20)
- FBXO5 (F-box protein 5)
- HMMR (hyaluronan mediated motility receptor)
- KBTBD8 (kelch repeat and BTB domain containing 8)
- KIF14 (kinesin family member 14)
- MAP4K2 (mitogen-activated protein kinase kinase kinase kinase 2)
- MKI67 (marker of proliferation Ki-67)
- MYNN (myoneurin)
- NUP50 (nucleoporin 50)
- PCGF5 (polycomb group ring finger 5)
- RAD54B (RAD54 homolog B)
- SHCBP1 (SHC binding and spindle associated 1)
- SPC25 (SPC25 component of NDC80 kinetochore complex)
- TAF5 (TATA-box binding protein associated factor 5)
- TFRC (transferrin receptor)
- TNRC6A (trinucleotide repeat containing adaptor 6A)
- TOP2A (DNA topoisomerase II alpha)
- TOX4 (TOX high mobility group box family member 4)
- TTC9B (tetratricopeptide repeat domain 9B)
- TTK (TTK protein kinase)
- USP9X (ubiquitin specific peptidase 9 X-linked)
- ZBTB6 (zinc finger and BTB domain containing 6)
